# cell cycle progression through the G1/S phase transition: premature

Organism: Saccharomyces cerevisiae S288C
Source: Saccharomyces Genome Database phenotype annotations

Progression of cells from G1 phase to S phase of the mitotic cell cycle.

Genes whose perturbation gives this phenotype (1):
- DIA2 (DNA-binding SCF ubiquitin ligase subunit DIA2): null, classical genetics, alpha-factor block release, cells enter S-phase prematurely (10 min. earlier than wildtype cells) PMID:16421250
